positive regulation of integrin biosynthetic process
Mus musculus, Gene Ontology annotations

Any process that activates or increases the frequency, rate or extent of the chemical reactions and pathways resulting in the formation of integrins.

Identifier: GO:0045726
Synonyms: positive regulation of integrin anabolism; positive regulation of integrin biosynthesis; positive regulation of integrin formation; positive regulation of integrin synthesis; up regulation of integrin biosynthetic process; up-regulation of integrin biosynthetic process
Parent terms: is a positive regulation of macromolecule biosynthetic process; is a regulation of integrin biosynthetic process; is a positive regulation of cellular component organization
Regulates: positively regulates integrin biosynthetic process
Aspect: biological process
Evidence codes: IEA electronic annotation; ISO sequence orthology; ISS sequence or structural similarity

Genes annotated directly (3):
- Nox1 (NADPH oxidase 1): involved in, IEA; ISO
- Ar (androgen receptor): involved in, IEA; ISO
- Tgfb2 (transforming growth factor, beta 2): acts upstream of, ISS; ISO
